Organism: Rattus norvegicus
Source: Rat Genome Database disease ontology annotations
Evidence codes: ISO sequence orthology; ISS sequence or structural similarity

Genes annotated directly (2):
- Btk (Bruton tyrosine kinase): ISO from OMIM; ISO from ClinVar PMID:10092645; ISO PMID:12655572; 3 more | ameliorates, ISO PMID:15142874; ISO PMID:20574453
- Pik3r1 (phosphoinositide-3-kinase regulatory subunit 1): ISS from MouseDO

Further genes annotated to more specific terms (1):
- Sh3kbp1 (SH3 domain-containing kinase-binding protein 1)

Disease: X-linked agammaglobulinemia
An agammaglobulinemia that is that has material basis in a mutation in the Bruton's tyrosine kinase (BTK) gene on the X chromosome resulting in X-linked agammaglobulinemia type 1, which is an immunodeficiency characterized by the failure to produce mature B lymphocytes, and associated with a failure of Ig heavy chain rearrangement.
Identifier: DOID:14179
Synonyms: agammaglobulinemia, Bruton tyrosine kinase; agammaglobulinemia, BTK; AGAMMAGLOBULINEMIA, X-LINKED, TYPE 1; Agammaglobulinemia, X-Linked, Type I; AGMX1; Bruton's agammaglobulinaemia
Parent terms: is a X-linked recessive disease; is a agammaglobulinemia
Child terms with annotated genes: immunodeficiency 61 (1)
